# TCMDC-125567

Organism: Homo sapiens
Source: DGIdb

Targets (9):
- ATXN2 (ataxin 2): DTC
- BAZ2B (bromodomain adjacent to zinc finger domain 2B): DTC
- GMNN (geminin DNA replication inhibitor): DTC
- HTT (huntingtin): DTC
- IDH1 (isocitrate dehydrogenase (NADP(+)) 1): DTC
- KDM4A (lysine demethylase 4A): DTC
- KLF5 (KLF transcription factor 5): DTC
- RAD54L (RAD54 like): DTC
- TP53 (tumor protein p53): DTC
